Organism: Mus musculus
Source: Gene Ontology annotations
Aspect: molecular function
Evidence codes: IEA electronic annotation; ISO sequence orthology

Genes annotated directly (2):
- Tmem144 (transmembrane protein 144): enables, IEA
- Abcb11 (ATP-binding cassette, sub-family B member 11): enables, ISO

Further genes annotated to more specific terms (32):
- Aqp1 (aquaporin 1)
- Aqp11 (aquaporin 11)
- Aqp2 (aquaporin 2)
- Aqp3 (aquaporin 3)
- Aqp7 (aquaporin 7)
- Aqp9 (aquaporin 9)
- Slc23a1 (solute carrier family 23 (nucleobase transporters), member 1)
- Slc23a2 (solute carrier family 23 (nucleobase transporters), member 2)
- Slc2a1 (solute carrier family 2 (facilitated glucose transporter), member 1)
- Slc2a10 (solute carrier family 2 (facilitated glucose transporter), member 10)
- Slc2a12 (solute carrier family 2 (facilitated glucose transporter), member 12)
- Slc2a2 (solute carrier family 2 (facilitated glucose transporter), member 2)
- Slc2a3 (solute carrier family 2 (facilitated glucose transporter), member 3)
- Slc2a4 (solute carrier family 2 (facilitated glucose transporter), member 4)
- Slc2a5 (solute carrier family 2 (facilitated glucose transporter), member 5)
- Slc2a7 (solute carrier family 2 (facilitated glucose transporter), member 7)
- Slc2a8 (solute carrier family 2, (facilitated glucose transporter), member 8)
- Slc2a9 (solute carrier family 2 (facilitated glucose transporter), member 9)
- Slc45a1 (solute carrier family 45, member 1)
- Slc45a2 (solute carrier family 45, member 2)
- Slc45a3 (solute carrier family 45, member 3)
- Slc45a4 (solute carrier family 45, member 4)
- Slc50a1 (solute carrier family 50 (sugar transporter), member 1)
- Slc5a1 (solute carrier family 5 (sodium/glucose cotransporter), member 1)
- Slc5a10 (solute carrier family 5 (sodium/glucose cotransporter), member 10)
- Slc5a11 (solute carrier family 5 (sodium/glucose cotransporter), member 11)
- Slc5a2 (solute carrier family 5 (sodium/glucose cotransporter), member 2)
- Slc5a3 (solute carrier family 5 (inositol transporters), member 3)
- Slc5a4a (solute carrier family 5, member 4a)
- Slc5a4b (solute carrier family 5 (neutral amino acid transporters, system A), member 4b)
- Slc5a9 (solute carrier family 5 (sodium/glucose cotransporter), member 9)
- Slc60a2c (solute carrier family 60 member 2C)

GO term: carbohydrate transmembrane transporter activity
Enables the transfer of carbohydrate from one side of a membrane to the other.
Identifier: GO:0015144
Parent terms: is a transmembrane transporter activity
Child terms with annotated genes: carbohydrate:monoatomic cation symporter activity (16); oligosaccharide transmembrane transporter activity (4); glycerol transmembrane transporter activity (6); sugar transmembrane transporter activity (24)
